Organism: Mus musculus
Source: miEAA, GO Annotations indirect mature

microRNAs (8):
- mmu-miR-124-3p
- mmu-miR-15a-5p
- mmu-miR-181a-5p
- mmu-miR-181b-5p
- mmu-miR-214-3p
- mmu-miR-223-3p
- mmu-miR-761
- mmu-miR-7b-5p

microRNA set: endoplasmic reticulum chaperone complex (GO:0034663)
